microRNA: miR-378
Species: Homo sapiens
Database: miRecords validated targets

Validated targets (1):
- VEGFA (vascular endothelial growth factor A): PMID 18320040
